Organism: Xenopus laevis
Source: Gene Ontology annotations
Aspect: biological process
Evidence codes: ISS sequence or structural similarity

Genes annotated directly (3):
- chmp4c.L (charged multivesicular body protein 4C L homeolog): acts upstream of or within, ISS
- aurkb.S (aurora kinase B S homeolog): acts upstream of or within, ISS
- aurkb.L (aurora kinase B L homeolog): acts upstream of or within, ISS

GO term: mitotic cytokinesis checkpoint signaling
A signaling process that contributes to a mitotic cell cycle checkpoint that detects a defect in cytokinesis and prevents further rounds of nuclear division until cytokinesis is completed.
Identifier: GO:0044878
Synonyms: mitotic cytokinesis checkpoint; signal transduction involved in mitotic cytokinesis checkpoint; signaling pathway involved in mitotic cytokinesis checkpoint; signalling cascade involved in mitotic cytokinesis checkpoint
Parent terms: is a mitotic cell cycle checkpoint signaling; is a negative regulation of G2/M transition of mitotic cell cycle
